Organism: Homo sapiens
Source: DSigDB
Evidence: text mining of abstracts

Genes named with it (24):
- ACE (angiotensin I converting enzyme): PMID 20170381, 23328388, 21430409, 24390175, 20810609, 23729620
- ACOX2 (acyl-CoA oxidase 2): PMID 22666794, 22452333, 21846997, 23348803, 23833961
- AGT (angiotensinogen): PMID 21604442, 22357914, 21106910, 21968136, 23751965, 21499117
- ATP8A2 (ATPase phospholipid transporting 8A2): PMID 22994938, 20395536, 23637138, 24157527, 20582262, 20466848
- CASP3 (caspase 3): PMID 24238557, 20663300, 22542438, 23298270, 23833961
- CAV3 (caveolin 3): PMID 21973085, 22322296, 21834687, 21659644, 21659644, 20360620
- CBL (Cbl proto-oncogene): PMID 23152114, 24337925, 21558877, 22220498, 20505521, 20814070
- CSF2RA (colony stimulating factor 2 receptor subunit alpha): PMID 20559642, 22197897, 20153753, 24365975, 24259545, 22995857
- CYBB (cytochrome b-245 beta chain): PMID 20840539, 19843513, 21673968, 22198908, 23011469
- DECR1 (2,4-dienoyl-CoA reductase 1): PMID 20543087, 24815310, 19843513, 21673968, 22198908, 22555370
- EDN1 (endothelin 1): PMID 21326108, 21326108, 21326108, 22173021, 22173021, 24337925
- HMOX1 (heme oxygenase 1): PMID 21995307, 21844074, 20619352, 22918643, 22918643
- ISYNA1 (inositol-3-phosphate synthase 1): PMID 22960179, 24204680, 21214402, 20004705, 22674219, 22357914
- KNG1 (kininogen 1): PMID 20980779, 24816259, 22333457, 23163996, 23118129, 21209365
- NOS3 (nitric oxide synthase 3): PMID 22292558, 20647691, 20113536, 19673702, 22659627
- POMC (proopiomelanocortin): PMID 20004705, 20713972, 20713972, 20186125, 20186125
- PPARG (peroxisome proliferator activated receptor gamma): PMID 20422371, 21558877, 20505521, 20814070, 20814070
- PTGS1 (prostaglandin-endoperoxide synthase 1): PMID 22726658, 21685265, 20091049, 20091049, 23978788, 24049058
- ROCK1 (Rho associated coiled-coil containing protein kinase 1): PMID 20709731, 21493751, 22481522, 21844074, 20435851, 21562509
- SLC25A20 (solute carrier family 25 member 20): PMID 20476583, 22491148, 24747597, 22378889, 22295515, 23833973
- SLC7A1 (solute carrier family 7 member 1): PMID 21028998, 21526273, 21859962, 21499117, 19843513, 20138021
- TNF (tumor necrosis factor): PMID 20410217, 24744897, 20125033, 22781706, 24049058, 20814070
- VEGFA (vascular endothelial growth factor A): PMID 22677784, 24556056, 22572614, 22966242, 22538750
- VIP (vasoactive intestinal peptide): PMID 20939852, 20035804, 21330444, 23347325, 22907992, 22907992

Compound: Nitro-L-arginine
